# PMC8260872-mmc2.xlsx-CDK1 Labelled Proteins-Unnamed 11 CDK1

Organism: Homo sapiens
Source: Enrichr library Rummagene kinases
Set type: gene sets mined from supplementary tables of open-access papers
Resource: https://rummagene.com/

Genes (117):
- AHNAK (AHNAK nucleoprotein)
- AKAP9 (A-kinase anchoring protein 9)
- AMY1A (amylase alpha 1A)
- AMY1B (amylase alpha 1B)
- AMY1C (amylase alpha 1C)
- AMY2A (amylase alpha 2A)
- AMY2B (amylase alpha 2B)
- ANKHD1 (ankyrin repeat and KH domain containing 1)
- ANKHD1-EIF4EBP3 (ANKHD1-EIF4EBP3 readthrough)
- ARHGAP12 (Rho GTPase activating protein 12)
- ATP1A1 (ATPase Na+/K+ transporting subunit alpha 1)
- ATP5F1B (ATP synthase F1 subunit beta)
- BLK (BLK proto-oncogene, Src family tyrosine kinase)
- CCNB1 (cyclin B1)
- CCNB2 (cyclin B2)
- CCNK (cyclin K)
- CCT6B (chaperonin containing TCP1 subunit 6B)
- CCT7 (chaperonin containing TCP1 subunit 7)
- CCT8 (chaperonin containing TCP1 subunit 8)
- CD44 (CD44 molecule (IN blood group))
- CDK1 (cyclin dependent kinase 1)
- CDK11A (cyclin dependent kinase 11A)
- CDK11B (cyclin dependent kinase 11B)
- CDK17 (cyclin dependent kinase 17)
- CDK2 (cyclin dependent kinase 2)
- CDK3 (cyclin dependent kinase 3)
- CIAPIN1 (cytokine induced apoptosis inhibitor 1)
- COPB1 (coat protein complex I subunit beta 1)
- CRK (CRK proto-oncogene, adaptor protein)
- CYLD (CYLD lysine 63 deubiquitinase)
- DCP1B (decapping mRNA 1B)
- DDX39B (DExD-box helicase 39B)
- DNAH7 (dynein axonemal heavy chain 7)
- DOCK9 (dedicator of cytokinesis 9)
- ELP4 (elongator acetyltransferase complex subunit 4)
- EPRS1 (glutamyl-prolyl-tRNA synthetase 1)
- ETF1 (eukaryotic translation termination factor 1)
- FAM91A1 (family with sequence similarity 91 member A1)
- FASN (fatty acid synthase)
- FHOD1 (formin homology 2 domain containing 1)
- FLNA (filamin A)
- GABPA (GA binding protein transcription factor subunit alpha)
- GPS1 (G protein pathway suppressor 1)
- GSDME (gasdermin E)
- HBS1L (HBS1 like translational GTPase)
- HLTF (helicase like transcription factor)
- HNRNPUL2 (heterogeneous nuclear ribonucleoprotein U like 2)
- INPP5F (inositol polyphosphate-5-phosphatase F)
- JUP (junction plakoglobin)
- KRT17 (keratin 17)
- KRT33A (keratin 33A)
- KRT81 (keratin 81)
- KRT84 (keratin 84)
- KRT86 (keratin 86)
- LMNA (lamin A/C)
- MAP1B (microtubule associated protein 1B)
- MCCC1 (methylcrotonyl-CoA carboxylase subunit 1)
- MCM7 (minichromosome maintenance complex component 7)
- MRTFB (myocardin related transcription factor B)
- MYH10 (myosin heavy chain 10)
- MYO7A (myosin VIIA)
- NOP2 (NOP2 nucleolar protein)
- NSF (N-ethylmaleimide sensitive factor, vesicle fusing ATPase)
- NUMB (NUMB endocytic adaptor protein)
- PA2G4 (proliferation-associated 2G4)
- PC (pyruvate carboxylase)
- PHAX (phosphorylated adaptor for RNA export)
- PIP4K2A (phosphatidylinositol-5-phosphate 4-kinase type 2 alpha)
- PIP4K2C (phosphatidylinositol-5-phosphate 4-kinase type 2 gamma)
- PLRG1 (pleiotropic regulator 1)
- PSMD2 (proteasome 26S subunit ubiquitin receptor, non-ATPase 2)
- PSMD8 (proteasome 26S subunit, non-ATPase 8)
- PTPN23 (protein tyrosine phosphatase non-receptor type 23)
- PXN (paxillin)
- QSER1 (glutamine and serine rich 1)
- RAC2 (Rac family small GTPase 2)
- RANBP2 (RAN binding protein 2)
- RFC1 (replication factor C subunit 1)
- RFC4 (replication factor C subunit 4)
- RGS12 (regulator of G protein signaling 12)
- RNASEH2B (ribonuclease H2 subunit B)
- RPL13 (ribosomal protein L13)
- RPL13A (ribosomal protein L13a)
- RPL21 (ribosomal protein L21)
- SAP30BP (SAP30 binding protein)
- SHANK2 (SH3 and multiple ankyrin repeat domains 2)
- SLAIN2 (SLAIN family member 2)
- SLC25A5 (solute carrier family 25 member 5)
- SMC1A (structural maintenance of chromosomes 1A)
- SNAP29 (synaptosome associated protein 29)
- SNRPN (small nuclear ribonucleoprotein polypeptide N)
- SNURF (SNRPN upstream open reading frame)
- SNX6 (sorting nexin 6)
- SPAG9 (sperm associated antigen 9)
- SSB (small RNA binding exonuclease protection factor La)
- STAM2 (signal transducing adaptor molecule 2)
- STAT2 (signal transducer and activator of transcription 2)
- STEEP1 (STING1 ER exit protein 1)
- STIP1 (stress induced phosphoprotein 1)
- STK38 (serine/threonine kinase 38)
- SYNE2 (spectrin repeat containing nuclear envelope protein 2)
- SYNRG (synergin gamma)
- TCP1 (t-complex 1)
- TFRC (transferrin receptor)
- TLN1 (talin 1)
- TNN (tenascin N)
- TUFM (Tu translation elongation factor, mitochondrial)
- TXLNA (taxilin alpha)
- USP10 (ubiquitin specific peptidase 10)
- VCL (vinculin)
- VPS13B (vacuolar protein sorting 13 homolog B)
- VRK2 (VRK serine/threonine kinase 2)
- WAC (WW domain containing adaptor with coiled-coil)
- WIPI1 (WD repeat domain, phosphoinositide interacting 1)
- WIPI2 (WD repeat domain, phosphoinositide interacting 2)
- XRN2 (5'-3' exoribonuclease 2)
- YKT6 (YKT6 vesicular SNARE protein)

Study: PMC8260872
